Organism: Escherichia coli K-12
Source: Gene Ontology annotations
Aspect: biological process
Evidence codes: IBA biological aspect of ancestor; IDA direct assay; IEA electronic annotation

Genes annotated directly (1):
- hisS (histidine--tRNA ligase): acts upstream of or within, IDA PMID:4591623 | involved in, IEA; IBA

GO term: histidyl-tRNA aminoacylation
The process of coupling histidine to histidyl-tRNA, catalyzed by histidyl-tRNA synthetase. The histidyl-tRNA synthetase is a class-II synthetase. The activated amino acid is transferred to the 3''-OH group of a histidine-accetping tRNA.
Identifier: GO:0006427
Parent terms: is a tRNA aminoacylation for protein translation
